Organism: Homo sapiens
Source: Blood transcription modules (Li and others, 2014)

Genes (16):
- ANOS1 (anosmin 1)
- BCORP1 (BCL6 corepressor pseudogene 1)
- DDX3Y (DEAD-box helicase 3 Y-linked)
- DPF3 (double PHD fingers 3)
- KDM5D (lysine demethylase 5D)
- MAP7D2 (MAP7 domain containing 2)
- MYOCD (myocardin)
- PRKY (protein kinase Y-linked (pseudogene))
- RGMA (repulsive guidance molecule BMP co-receptor a)
- TSIX (TSIX transcript, XIST antisense RNA)
- TTTY14 (testis expressed transcript, Y-linked 14)
- TTTY15 (testis expressed transcript, Y-linked 15)
- TXLNGY (taxilin gamma Y-linked (pseudogene))
- USP9Y (ubiquitin specific peptidase 9 Y-linked)
- UTY (ubiquitously transcribed tetratricopeptide repeat containing, Y-linked)
- XIST (X inactive specific transcript)

Module: chromosome Y linked (M240)
